Set: Amitriptyline hydrochloride BOSS
Species: Homo sapiens
Database: Enrichr library DSigDB
Set type: genes related to a drug: targets, kinase assay hits, perturbation signatures and literature links
Resource: http://tanlab.ucdenver.edu/DSigDB/DSigDBv1.0/

Genes (33):
- ALDH1A1 (aldehyde dehydrogenase 1 family member A1)
- AR (androgen receptor)
- ATP8A2 (ATPase phospholipid transporting 8A2)
- BDNF-AS (BDNF antisense RNA)
- CASP3 (caspase 3)
- CDT1 (chromatin licensing and DNA replication factor 1)
- CHRM1 (cholinergic receptor muscarinic 1)
- CHRM4 (cholinergic receptor muscarinic 4)
- CHRM5 (cholinergic receptor muscarinic 5)
- CYGB (cytoglobin)
- CYP2C8 (cytochrome P450 family 2 subfamily C member 8)
- DDR2 (discoidin domain receptor tyrosine kinase 2)
- DRD1 (dopamine receptor D1)
- DRD2 (dopamine receptor D2)
- ESR1 (estrogen receptor 1)
- FGF13 (fibroblast growth factor 13)
- GPX1 (glutathione peroxidase 1)
- GYPE (glycophorin E (MNS blood group))
- HTR4 (5-hydroxytryptamine receptor 4)
- IL6 (interleukin 6)
- INS (insulin)
- KCNH2 (potassium voltage-gated channel subfamily H member 2)
- MAOB (monoamine oxidase B)
- MAPK3 (mitogen-activated protein kinase 3)
- MPO (myeloperoxidase)
- NGF (nerve growth factor)
- P2RY2 (purinergic receptor P2Y2)
- ROS1 (ROS proto-oncogene 1, receptor tyrosine kinase)
- SLC22A2 (solute carrier family 22 member 2)
- SLC7A1 (solute carrier family 7 member 1)
- SMPD1 (sphingomyelin phosphodiesterase 1)
- TDP1 (tyrosyl-DNA phosphodiesterase 1)
- TNF (tumor necrosis factor)
